Organism: Homo sapiens
Source: Enrichr library GO Biological Process 2026
Set type: genes annotated to a Gene Ontology biological process
Resource: http://www.geneontology.org/

Genes (93):
AKAP9 ALOX15 ANKRD53 APOE APP ARF6 ARL2 AURKB BAIAP2 BAIAP2L1 BAIAP2L2 BIN1 BMP10 C15orf62 CARMIL1 CAV3 CCL11 CCL21 CCL24 CCL26 CCR7 CDC42EP1 CDC42EP2 CDC42EP3 CDC42EP4
CDC42EP5 CDK5R1 CDK5RAP2 CFL2 CLASP1 CLIP1 CLU CRACD CSF3 CTTN CX3CL1 DCTN1 DRG1 EDN1 EVL F2RL1 FCHSD1 FCHSD2 FER FES GPX1 GSN HCK KATNB1 LIMA1
LIMK1 LMOD1 LMOD2 MAPRE1 MAPT MTSS1 MYLK3 NAV3 NCK1 NCK2 NCKAP1 NCKAP1L NUMA1 OCLN PDXP PFN1 PFN2 PFN3 PLEK PRKCE PROX1 PSEN1 PSRC1 PTK2B PYCARD
RPS3 SCIN SEMA5A SKA1 SLAIN1 SLAIN2 SNX9 STMN2 SYNPO SYNPO2 SYNPO2L TENM1 TOGARAM1 TRPV4 USP8 VASP VIL1 WHAMM

Set: Positive Regulation of Supramolecular Fiber Organization (GO:1902905)
